Organism: Rattus norvegicus
Source: Gene Ontology annotations
Aspect: molecular function
Evidence codes: ISO sequence orthology; ISS sequence or structural similarity; TAS traceable author statement

Genes annotated directly (3):
- Abcc4 (ATP binding cassette subfamily C member 4): enables, ISS; ISO
- Psd (pleckstrin and Sec7 domain containing): enables, TAS PMID:15009133
- Slc17a9 (solute carrier family 17 member 9): enables, ISO

Further genes annotated to more specific terms (4):
- Lrrc8a (leucine rich repeat containing 8 VRAC subunit A)
- Slc19a1 (solute carrier family 19 member 1)
- Abcc5 (ATP binding cassette subfamily C member 5)
- Slc46a2 (solute carrier family 46, member 2)

GO term: guanine nucleotide transmembrane transporter activity
Enables the transfer of guanine nucleotides (GMP, GDP, and GTP) from one side of a membrane to the other.
Identifier: GO:0001409
Parent terms: is a purine nucleotide transmembrane transporter activity
Child terms with annotated genes: cyclic-GMP-AMP transmembrane transporter activity (3); ABC-type 3',5'-cyclic GMP transmembrane transporter activity (2)
